Organism: Homo sapiens
Source: miEAA, miRPathDB GO Biological process mature

microRNAs (7):
- hsa-miR-1251-5p
- hsa-miR-140-5p
- hsa-miR-181b-5p
- hsa-miR-25-3p
- hsa-miR-4428
- hsa-miR-555
- hsa-miR-92a-3p

microRNA set: N-terminal peptidyl-lysine acetylation
